Organism: Xenopus tropicalis
Source: Alliance of Genome Resources disease annotations
Evidence codes: IEA electronic annotation

Associated genes (1):
- lrp12 (LDL receptor related protein 12): implicated via orthology, IEA based on LRP12 (Hsa)

Disease: amyotrophic lateral sclerosis type 28
An amyotrophic lateral sclerosis that is characterized by adult onset of slowly progressive limb muscle weakness and atrophy resulting in gait difficulties, loss of ambulation, and distal upper limb weakness and that has material basis in a heterozygous trinucleotide repeat expansion (CGG) in the 5-prime untranslated region of the LRP12 gene on chromosome 8q22.
Identifier: DOID:0081382
Synonyms: ALS28; amyotrophic lateral sclerosis 28
Parent terms: is a autosomal dominant disease; is a amyotrophic lateral sclerosis
